Organism: Mus musculus
Source: Rat Genome Database disease ontology annotations
Evidence codes: IAGP association of genotype and phenotype; IMP mutant phenotype; ISO sequence orthology

Genes annotated directly (8):
- Ak1 (adenylate kinase 1): ISO PMID:17662886
- G6pdx (glucose-6-phosphate dehydrogenase X-linked): ISO from CTD PMID:10666231; ISO from ClinVar PMID:1303182; ISO PMID:1999409; 1 more
- Gpi1 (glucose-6-phosphate isomerase 1): IAGP from MouseDO; IMP PMID:8417789; ISO PMID:17041899; 1 more
- Hbb-b1 (hemoglobin, beta adult major chain): ISO from ClinVar
- Hk1 (hexokinase 1): IAGP PMID:11783948; ISO PMID:7655856
- Nt5c3 (5'-nucleotidase, cytosolic III): ISO from CTD PMID:16672222
- Pklr (pyruvate kinase liver and red blood cell): ISO PMID:11054094; ISO PMID:1536957; ISO PMID:7949104; 1 more
- Tpi1 (triosephosphate isomerase 1): ISO from CTD PMID:8503454

Further genes annotated to more specific terms (10):
Hba-a2, Gsr, Ikbkg, Hba-a1, Zmiz1, Gss, Cask, Gclc, Ntrk1, Gata1

Disease: congenital nonspherocytic hemolytic anemia
Any one of a group of congenital hemolytic anemias in which there is no abnormal hemoglobin or spherocytosis and in which there is a defect of glycolysis in the erythrocyte. Common causes include deficiencies in GLUCOSE-6-PHOSPHATE ISOMERASE; PYRUVATE KINASE; and GLUCOSE-6-PHOSPHATE DEHYDROGENASE.
Identifier: DOID:2861
Synonyms: chronic nonspherocytic hemolytic anemia; CNSHA; congenital nonspherocytic hemolytic anaemia; hereditary nonspherocytic hemolytic anaemia; hereditary nonspherocytic hemolytic anemia; HNSHA
Parent terms: is a congenital hemolytic anemia
Child terms with annotated genes: triosephosphate isomerase deficiency (1); congenital nonspherocytic hemolytic anemia 1 (2); congenital nonspherocytic hemolytic anemia 3 (1); congenital nonspherocytic hemolytic anemia 4 (1); congenital nonspherocytic hemolytic anemia 5 (1); congenital nonspherocytic hemolytic anemia 8 (1); congenital nonspherocytic hemolytic anemia 9 (1); congenital nonspherocytic hemolytic anemia 10 (2); congenital nonspherocytic hemolytic anemia 2 (2); Heinz body anemia (4); congenital nonspherocytic hemolytic anemia 7 (1); congenital nonspherocytic hemolytic anemia 6 (1); favism (3)
